# Atrichia

Organism: Homo sapiens
Source: Human Phenotype Ontology gene annotations

The most dramatic and severe form of hair loss characterized by an absence of hair follicles.

Genes with this phenotype in their diseases (3):
- HOXC13 (homeobox C13): ectodermal dysplasia 9, hair/nail type (OMIM:614931, 6/6)
- MBTPS2 (membrane bound transcription factor peptidase, site 2): IFAP syndrome 1, with or without BRESHECK syndrome (OMIM:308205, 12/13)
- SREBF1 (sterol regulatory element binding transcription factor 1): IFAP syndrome 2 (OMIM:619016, 5/12)

Identifier: HP:0500262
Parent terms: is a Abnormal hair quantity
